Life stage: 342 min post first-cleavage Ce
Species: Caenorhabditis elegans
Database: WormBase development annotations
Description: The time period encompassing the 342nd minute post first cleavage at 20 Centigrade with respect to Sulston's lineage tree.
Identifier: WBls:0000453
Parent terms: is a occurrent; is a C. elegans life stage occurring during enclosing embryo; part of enclosing embryo Ce

Genes expressed at this stage: WBPaper00040986 (57):
alr-1 ama-1 attf-4 C25D7.10 C50F7.5 cdc-5L ceh-16 ceh-21 ceh-41 ceh-43 ceh-6 cep-1 cnd-1 dhhc-10 die-1 dsl-1 egl-27 egl-5 elt-1 elt-6 eor-1 F21D5.9 fkh-4 gadr-1 ges-1
glp-1 lin-26 lin-32 lin-39 lsy-27 mab-5 madf-10 mnm-2 moe-3 myrf-2 nfyb-1 nhr-171 nhr-23 nhr-25 nhr-49 nhr-68 nhr-69 pal-1 pgp-3 pha-4 R144.3 rad-54.L2 rbm-26 saeg-2 sdz-28
sup-37 swsn-7 tbx-8 tps-2 ttx-3 unc-130 zip-8
